GO term: cardiac Troponin complex
Species: Sus scrofa
Database: Gene Ontology annotations
Description: A complex of accessory proteins (cardiac troponin T, cardiac troponin I and cardiac troponin C) found associated with actin in cardiac muscle thin filaments; involved in calcium regulation important for muscle contraction.
Identifier: GO:1990584
Parent terms: is a troponin complex
Aspect: cellular component
Evidence codes: IBA biological aspect of ancestor; IEA electronic annotation

Genes annotated directly (3):
- TNNI3 (troponin I3, cardiac type): part of, IEA
- TNNC1 (troponin C1, slow skeletal and cardiac type): part of, IBA; IEA
- TNNT2 (troponin T2, cardiac type): part of, IEA
